Set: expectancy
Species: Homo sapiens
Database: Harmonizome dataset GeneRIF Biological Term Annotations
Set type: biological term
Association: gene-biological term associations from literature-supported statements describing functions of genes
Measurement: association by literature curation

Genes (16):
- BMPR2 (bone morphogenetic protein receptor type 2)
- BRCA1 (BRCA1 DNA repair associated)
- BRCA2 (BRCA2 DNA repair associated)
- COL3A1 (collagen type III alpha 1 chain)
- EXO1 (exonuclease 1)
- IFNG (interferon gamma)
- IGF1 (insulin like growth factor 1)
- IL10 (interleukin 10)
- IL6 (interleukin 6)
- MKI67 (marker of proliferation Ki-67)
- MPL (MPL proto-oncogene, thrombopoietin receptor)
- STIM2 (stromal interaction molecule 2)
- TNF (tumor necrosis factor)
- TP53 (tumor protein p53)
- TTBK2 (tau tubulin kinase 2)
- VIM (vimentin)
